microRNA set: regulation of kidney development (GO:0090183)
Species: Rattus norvegicus
Database: miEAA, GO Annotations indirect mature

microRNAs (1):
- rno-miR-128-3p
